# platelet-type bleeding disorder 19

Organism: Xenopus tropicalis
Source: Alliance of Genome Resources disease annotations
Evidence codes: IEA electronic annotation

A blood platelet disease characterized by autosomal recessive inheritance of epistaxis, spontaneous hematomas, severe thrombocytopenia, menorrhagia, ovarian cyst ruptures, and abnormal megakaryocytic clusters that has material basis in homozygous mutation in the PRKACG gene on chromosome 9q21.

Associated genes (1):
- prkaca (protein kinase, cAMP-dependent, alpha catalytic subunit): implicated via orthology, IEA based on PRKACG (Hsa)

Identifier: DOID:0111048
Synonyms: BDPLT19; severe autosomal recessive macrothrombocytopenia
Parent terms: is a autosomal recessive disease; is a blood platelet disease; is a Inherited Blood Coagulation Disease; is a Hemorrhage
